Organism: Homo sapiens
Source: miEAA, miRTarBase mature

microRNAs (54):
- hsa-miR-32-5p
- hsa-miR-1283
- hsa-miR-5588-5p
- hsa-miR-3074-5p
- hsa-miR-3128
- hsa-miR-15a-5p
- hsa-miR-92a-3p
- hsa-miR-4275
- hsa-miR-6868-5p
- hsa-miR-497-3p
- hsa-miR-6893-3p
- hsa-miR-4311
- hsa-miR-539-5p
- hsa-miR-548ap-3p
- hsa-miR-195-5p
- hsa-miR-370-3p
- hsa-miR-16-5p
- hsa-miR-3126-3p
- hsa-miR-548aa
- hsa-miR-223-3p
- hsa-miR-221-3p
- hsa-miR-5197-3p
- hsa-miR-502-3p
- hsa-miR-5701
- hsa-miR-5579-5p
- hsa-miR-3148
- hsa-miR-548c-3p
- hsa-miR-218-2-3p
- hsa-miR-3917
- hsa-miR-4720-5p
- hsa-miR-5583-3p
- hsa-miR-548h-3p
- hsa-miR-491-3p
- hsa-miR-187-5p
- hsa-miR-1253
- hsa-miR-548t-3p
- hsa-miR-548d-3p
- hsa-miR-501-3p
- hsa-miR-15b-5p
- hsa-miR-548v
- hsa-miR-4470
- hsa-miR-4799-3p
- hsa-miR-767-5p
- hsa-miR-27a-3p
- hsa-miR-548bb-3p
- hsa-miR-10a-3p
- hsa-miR-124-3p
- hsa-miR-4282
- hsa-miR-944
- hsa-miR-222-3p
- hsa-miR-548ac
- hsa-miR-590-3p
- hsa-miR-548z
- hsa-miR-92b-3p

microRNA set: CDC27
